Organism: Mus musculus
Source: Alliance of Genome Resources curated wild-type expression
Aspect: anatomical structure
Further genes annotated only to more specific terms: 378

Genes expressed here (377):
- Abcf1: (TS19, knock-in reporter) PMID:28542262
- Acvr1: (TS19, immunohistochemistry) PMID:10704880
- Adarb1: (TS17, RNA in situ) PMID:12466854
- Aebp1: (TS17, immunohistochemistry) PMID:15749083; (TS15, immunohistochemistry) PMID:15749083
- Agpat3: (TS17, RNA in situ) PMID:12466854
- Ahnak: (TS13, immunohistochemistry) PMID:14516657; (TS14, immunohistochemistry) PMID:14516657; 2 more
- Aire: (TS17, RNA in situ) PMID:12466854
- Akr1a1: (TS19, RNA in situ) PMID:10842086
- Aldh1a2: (TS16, RNA in situ) PMID:22387209
- Aldh1a3: (TS15, RNA in situ) PMID:10906479; (TS15, RNA in situ) PMID:11044606; 5 more
- Alk: (TS17, immunohistochemistry) PMID:16458083; (TS19, immunohistochemistry) PMID:16458083
- Alx3: (TS14, RNA in situ) PMID:9676189
- App: (TS17, RNA in situ) PMID:12466854
- Arhgap31: (TS19, RNA in situ) PMID:21565291
- Atp5pf: (TS17, RNA in situ) PMID:12466854
- Atp5po: (TS17, RNA in situ) PMID:12466854
- B3galt5: (TS17, RNA in situ) PMID:12466854
- Bace2: (TS17, RNA in situ) PMID:12466854
- Bach1: (TS17, RNA in situ) PMID:12466854
- Bcl11a: (TS17, immunohistochemistry) PMID:29044125
- Bcl11b: (TS17, immunohistochemistry) PMID:17631058
- Bmp2: (TS11, RNA in situ) PMID:12397106; (TS13, RNA in situ) PMID:9187146; 4 more
- Bmp4: (TS11, RNA in situ) PMID:12397106; (TS13, RNA in situ) PMID:9056639; 1 more
- Bmp5: (TS13, RNA in situ) PMID:9187146
- Bmp7: (TS19, RNA in situ) PMID:9056639; (TS15, RNA in situ) PMID:7605753; 7 more
- Brwd1: (TS17, RNA in situ) PMID:12466854
- Btg3: (TS17, RNA in situ) PMID:12466854
- C2cd2: (TS17, RNA in situ) PMID:12466854
- Ca10: (TS16, immunohistochemistry) PMID:12531530
- Ca11: (TS16, immunohistochemistry) PMID:12531530
- Ca8: (TS16, immunohistochemistry) PMID:12531530
- Cad: (TS17, RNA in situ) PMID:22692683
- Cbr1 (carbonyl reductase 1): (TS17, RNA in situ) PMID:12466854
- Cbr3: (TS17, RNA in situ) PMID:12466854
- Cbs: (TS17, RNA in situ) PMID:12466854
- Ccnd2: (TS12, RNA in situ) PMID:9603423
- Ccnd3: (TS12, RNA in situ) PMID:9603423
- Cct8 (chaperonin containing TCP1 subunit 8): (TS17, RNA in situ) PMID:12466854
- Cd2ap: (TS19, immunohistochemistry) PMID:18177421
- Cdh1: (TS15, immunohistochemistry) PMID:42121129; (TS15, immunohistochemistry) PMID:28340616; 18 more
- Cdx1: (TS17, immunohistochemistry) PMID:7900985
- Ceacam1: (TS17, immunohistochemistry) PMID:8896983; (TS13, immunohistochemistry) PMID:8896983
- Cfap298: (TS17, RNA in situ) PMID:12466854
- Cfap410: (TS17, RNA in situ) PMID:12466854
- Chaf1b: (TS17, RNA in situ) PMID:12466854
- Chodl: (TS17, RNA in situ) PMID:12466854
- Cldn17: (TS15, RNA in situ) PMID:12466855
- Cnbp: (TS12, RNA in situ); (TS15, RNA in situ)
- Col18a1: (TS15, RNA in situ) PMID:12466855
- Col2a1 (collagen, type II, alpha 1): (TS15, RNA in situ) PMID:8405667; (TS17, RNA in situ) PMID:1879363; 1 more
- Col5a1: (TS19, RNA in situ) PMID:17024418
- Col6a1: (TS17, RNA in situ) PMID:12466854
- Col6a2: (TS17, RNA in situ) PMID:12466854
- Col7a1: (TS17, immunohistochemistry) PMID:17251066
- Crabp1: (TS14, immunohistochemistry) PMID:1966832; (TS15, immunohistochemistry) PMID:1966832
- Crebbp (CREB binding protein): (TS13, immunohistochemistry) PMID:10610021
- Crim1: (TS15, RNA in situ) PMID:10842084
- Cryaa: (TS17, RNA in situ) PMID:12466854
- Cryzl1: (TS17, RNA in situ) PMID:12466854
- Cstb: (TS17, RNA in situ) PMID:12466854
- Ctf1: (TS19, immunohistochemistry) PMID:8625793
- Cxcl12: (TS13, RNA in situ) PMID:10479460
- D16Ertd472e: (TS17, RNA in situ) PMID:12466854
- Dag1: (TS19, immunohistochemistry) PMID:17676646; (TS15, RNA in situ) PMID:8589441
- Dct: (TS19, RNA in situ) PMID:12128226; (TS19, RNA in situ) PMID:14643677
- Ddx4: (TS17, immunohistochemistry) PMID:26834021
- Dhodh: (TS17, RNA in situ) PMID:22692683
- Dkc1: (TS17, RNA in situ) PMID:10903840
- Dlg1: (TS13, knock-in reporter) PMID:11238884
- Dll1: (TS16, RNA in situ) PMID:7671806; (TS14, RNA in situ) PMID:7671806
- Dlx5: (TS11, RNA in situ) PMID:15376323; (TS13, RNA in situ) PMID:9763476; 2 more
- Dmd: (TS19, knock-in reporter) PMID:9626497
- Dock1: (TS19, RNA in situ) PMID:18820033; (TS19, immunohistochemistry) PMID:18820033
- Donson: (TS17, RNA in situ) PMID:12466854
- Dop1b: (TS17, RNA in situ) PMID:12466854
- Dpp6: (TS19, RNA in situ) PMID:20817268
- Dppa3: (TS13, immunohistochemistry) PMID:22019303; (TS12, immunohistochemistry) PMID:22019303
- Dscam: (TS17, RNA in situ) PMID:12466854
- Dtna: (TS13, immunohistochemistry) PMID:15261837; (TS15, immunohistochemistry) PMID:15261837
- Dusp6: (TS19, RNA in situ) PMID:11960712
- Dyrk1a: (TS17, RNA in situ) PMID:12466854
- E2f4: (TS19, RNA in situ) PMID:9149906
- Eftud2: (TS13, RNA in situ) PMID:31276534
- Egfl6 (EGF-like-domain, multiple 6): (TS19, RNA in situ) PMID:11044626
- Egfr (epidermal growth factor receptor): (TS19, RNA in situ) PMID:17960183; (TS19, immunohistochemistry) PMID:17960183; 1 more
- Emx2: (TS16, RNA in situ) PMID:1352754
- En1: (TS16, immunohistochemistry) PMID:1680044
- En2 (engrailed 2): (TS16, immunohistochemistry) PMID:1680044
- Ep300: (TS13, immunohistochemistry) PMID:10610021
- Epcam: (TS17, immunohistochemistry) PMID:23209569; (TS15, immunohistochemistry) PMID:23209569
- Epcip (exosomal polycystin 1 interacting protein): (TS17, RNA in situ) PMID:12466854
- Epha2: (TS13, RNA in situ) PMID:7918100; (TS12, RNA in situ) PMID:7947319; 2 more
- Erbb2: (TS18, RNA in situ) PMID:17960183
- Erbb3: (TS19, immunohistochemistry) PMID:17960183; (TS18, RNA in situ) PMID:17960183; 1 more
- Erbb4: (TS19, RNA in situ) PMID:17960183
- Erg: (TS17, RNA in situ) PMID:12466854
- Esrp1: (TS16, RNA in situ) PMID:33234718; (TS17, RNA in situ) PMID:33234718; 1 more
- Esrp2 (epithelial splicing regulatory protein 2): (TS17, RNA in situ) PMID:33234718; (TS16, RNA in situ) PMID:33234718
- Ess2: (TS17, RNA in situ) PMID:9499415
- Etl4: (TS19, knock-in reporter) PMID:16204209
- Ets2: (TS17, RNA in situ) PMID:12466854
- Eva1c (eva-1 homolog C): (TS17, RNA in situ) PMID:12466854
- Eya1: (TS17, RNA in situ) PMID:9817915
- F2rl1: (TS15, RNA in situ) PMID:20152175; (TS15, knock-in reporter) PMID:20152175; 2 more
- F3: (TS15, immunohistochemistry) PMID:8686734
- Fam3b: (TS17, RNA in situ) PMID:12466854
- Fgf10: (TS17, RNA in situ) PMID:11165488; (TS17, RNA in situ) PMID:11782400; 1 more
- Fgf15 (fibroblast growth factor 15): (TS13, RNA in situ) PMID:15081372
- Fgf17: (TS15, RNA in situ) PMID:11165488
- Fgf3: (TS15, RNA in situ) PMID:11165488; (TS12, RNA in situ) PMID:19619645
- Fgf4: (TS12, RNA in situ) PMID:14517998; (TS12, RNA in situ) PMID:1618140
- Fgf8: (TS14, RNA in situ) PMID:16284121; (TS15, RNA in situ) PMID:18039967; 10 more
- Fgf9: (TS15, RNA in situ) PMID:11165488; (TS17, RNA in situ) PMID:11165488
- Fgfbp1 (fibroblast growth factor binding protein 1): (TS19, RNA in situ) PMID:9178765
- Fgfr1: (TS17, RNA in situ) PMID:11165488
- Fgfr2: (TS17, RNA in situ) PMID:8393815; (TS17, RNA in situ) PMID:1667382; 6 more
- Firre: (TS12, RNA in situ) PMID:31723143
- Fli1: (TS17, RNA in situ) PMID:12466854
- Flrt3: (TS13, knock-in reporter) PMID:18448090
- Fn1: (TS13, RNA in situ) PMID:20807571
- Foxg1: (TS12, knock-in reporter) PMID:10498272; (TS13, knock-in reporter) PMID:10498272; 2 more
- Foxi3: (TS11, RNA in situ) PMID:15376323
- Fras1: (TS17, immunohistochemistry) PMID:17240369
- Frem1: (TS17, immunohistochemistry) PMID:17240369
- Fut4: (TS17, immunohistochemistry) PMID:6113181; (TS15, immunohistochemistry) PMID:6113181
- Fzd1 (frizzled class receptor 1): (TS19, RNA in situ) PMID:18364260
- Fzd10: (TS19, RNA in situ) PMID:18364260
- Fzd3: (TS19, RNA in situ) PMID:18364260
- Fzd6: (TS19, RNA in situ) PMID:18364260
- Gabpa: (TS17, RNA in situ) PMID:12466854
- Gart: (TS17, RNA in situ) PMID:12466854
- Gas1: (TS15, RNA in situ) PMID:11231094
- Gatd3a: (TS17, RNA in situ) PMID:12466854
- Get1: (TS17, RNA in situ) PMID:12466854
- Gjc1: (TS16, RNA in situ) PMID:10381888; (TS18, RNA in situ) PMID:10381888; 1 more
- Glis3: (TS15, RNA in situ) PMID:14500813
- Gpc4: (TS17, RNA in situ) PMID:15830372; (TS13, RNA in situ) PMID:15830372; 3 more
- Grhl1: (TS17, RNA in situ) PMID:16831572
- Grhl2: (TS19, RNA in situ) PMID:31782997; (TS13, RNA in situ) PMID:16831572; 1 more
- Grhl3: (TS17, RNA in situ) PMID:16831572; (TS15, knock-in reporter) PMID:20152175; 5 more
- Gtf2i: (TS12, immunohistochemistry) PMID:20642858; (TS18, immunohistochemistry) PMID:20642858
- Gtf2ird1 (general transcription factor II I repeat domain-containing 1): (TS19, immunohistochemistry) PMID:12971990; (TS15, immunohistochemistry) PMID:12971990; 2 more
- H2bc4: (TS15, RNA in situ) PMID:12466855; (TS17, RNA in situ) PMID:12466854
- Hemk2: (TS17, RNA in situ) PMID:12466854
- Hlcs: (TS17, RNA in situ) PMID:12466854
- Hmgn1: (TS15, immunohistochemistry) PMID:18502697; (TS17, RNA in situ) PMID:12466854
- Hoxa1: (TS15, RNA in situ) PMID:1673098
- Hoxb1: (TS13, RNA in situ) PMID:1356009; (TS15, RNA in situ) PMID:1673098
- Hoxb2: (TS14, RNA in situ) PMID:1685117
- Hoxb5: (TS14, immunohistochemistry) PMID:1292750; (TS15, immunohistochemistry) PMID:1292750
- Hoxd1: (TS15, RNA in situ) PMID:1688181
- Hpn: (TS14, RNA in situ) PMID:20152175
- Hs6st2 (heparan sulfate 6-O-sulfotransferase 2): (TS19, RNA in situ) PMID:15499561; (TS17, RNA in situ) PMID:15499561
- Hsf2bp: (TS17, RNA in situ) PMID:12466854
- Hsp90b1: (TS15, immunohistochemistry) PMID:9363855
- Hspa13: (TS17, RNA in situ) PMID:12466854
- Hspa5: (TS15, immunohistochemistry) PMID:10926097
- Hspb8: (TS19, RNA in situ) PMID:22213583
- Hunk: (TS17, RNA in situ) PMID:12466854
- Id1: (TS16, RNA in situ) PMID:8405673
- Ifitm3: (TS13, immunohistochemistry) PMID:23639725; (TS14, immunohistochemistry) PMID:23639725; 1 more
- Ifnar1 (interferon (alpha and beta) receptor 1): (TS17, RNA in situ) PMID:12466854
- Ifngr2: (TS17, RNA in situ) PMID:12466854
- Il10rb: (TS17, RNA in situ) PMID:12466854
- Iqgap1: (TS15, RNA in situ) PMID:15457341; (TS18, RNA in situ) PMID:15457341; 1 more
- Iqgap2: (TS16, RNA in situ) PMID:15457341; (TS18, RNA in situ) PMID:15457341; 1 more
- Irf6: (TS17, RNA in situ) PMID:33234718; (TS19, RNA in situ) PMID:16245336; 1 more
- Irx1: (TS15, RNA in situ) PMID:9486539
- Irx2: (TS15, RNA in situ) PMID:9486539
- Irx3: (TS17, RNA in situ) PMID:9817915
- Irx4: (TS19, RNA in situ) PMID:11520674
- Itgb2: (TS17, RNA in situ) PMID:12466854
- Itgb5: (TS17, RNA in situ) PMID:11936189
- Itsn1: (TS17, RNA in situ) PMID:12466854
- Jam2: (TS17, RNA in situ) PMID:12466854
- Kcne1: (TS17, RNA in situ) PMID:12466854
- Kcnj15: (TS17, RNA in situ) PMID:12466854
- Kit: (TS17, RNA in situ) PMID:9811881; (TS17, knock-in reporter) PMID:11543611; 1 more
- Kitl (kit ligand): (TS19, RNA in situ) PMID:1714375
- Klf13: (TS15, immunohistochemistry) PMID:17053787
- Klk8 (kallikrein related-peptidase 8): (TS14, RNA in situ) PMID:20152175
- Krt14: (TS19, immunohistochemistry) PMID:18353300; (TS15, immunohistochemistry) PMID:9786956; 6 more
- Krt17: (TS17, immunohistochemistry) PMID:9786956
- Krt18 (keratin 18): (TS15, immunohistochemistry) PMID:9786956
- Krt8: (TS13, immunohistochemistry) PMID:26690418; (TS17, immunohistochemistry) PMID:26690418; 2 more
- Krtap11-1: (TS17, RNA in situ) PMID:12466854
- Krtap12-1 (keratin associated protein 12-1): (TS17, RNA in situ) PMID:12466854
- Lbx2: (TS19, RNA in situ) PMID:10473138
- Lca5: (TS17, RNA in situ) PMID:12466854
- Lef1: (TS19, RNA in situ) PMID:11782400
- Lmnb1: (TS17, RNA in situ) PMID:23166514
- Lrrc3: (TS17, RNA in situ) PMID:12466854
- Lss: (TS17, RNA in situ) PMID:12466854
- Ltn1 (listerin E3 ubiquitin protein ligase 1): (TS17, RNA in situ) PMID:12466854
- Map3k5: (TS15, RNA in situ) PMID:17602894; (TS17, RNA in situ) PMID:17602894
- Map3k7cl: (TS17, RNA in situ) PMID:12466854
- Marcks: (TS13, immunohistochemistry) PMID:8922669
- Mcm3ap: (TS17, RNA in situ) PMID:12466854
- Mecp2: (TS17, RNA in situ) PMID:15780747
- Meg3: (TS17, RNA in situ) PMID:9626496; (TS19, RNA in situ) PMID:9626496; 1 more
- Memo1: (TS17, RNA in situ) PMID:12466854
- Mir184: (TS19, RNA in situ) PMID:22367714
- Mis18a: (TS17, RNA in situ) PMID:12466854
- Mixl1: (TS14, immunohistochemistry) PMID:24632399
- Mki67: (TS17, immunohistochemistry) PMID:17631058; (TS13, immunohistochemistry) PMID:20122914
- Mmachc: (TS19, RNA in situ) PMID:21536470
- Mmadhc: (TS19, RNA in situ) PMID:21536470
- Morc3: (TS17, RNA in situ) PMID:12466854
- Mrpl39: (TS17, RNA in situ) PMID:12466854
- Mrps6: (TS17, RNA in situ) PMID:12466854
- Msx1: (TS17, RNA in situ) PMID:8887328; (TS18, RNA in situ) PMID:10409502; 3 more
- Msx2: (TS15, RNA in situ) PMID:1682128; (TS15, RNA in situ) PMID:27435625; 2 more
- Mthfd2: (TS15, RNA in situ) PMID:15342116
- Mx2: (TS17, RNA in situ) PMID:12466854
- Ndufv3: (TS17, RNA in situ) PMID:12466854
- Nedd4: (TS19, knock-in reporter) PMID:19345204; (TS18, immunohistochemistry) PMID:11042109
- Neo1: (TS19, RNA in situ) PMID:9441666
- Nnat: (TS16, RNA in situ) PMID:7556909
- Notch1: (TS19, RNA in situ) PMID:7918097
- Notch2: (TS15, RNA in situ) PMID:8645602
- Notch3 (notch 3): (TS15, RNA in situ) PMID:8645602; (TS19, RNA in situ) PMID:7918097
- Npr3 (natriuretic peptide receptor 3): (TS17, RNA in situ) PMID:15196958
- Nr6a1: (TS13, RNA in situ) PMID:9323461
- Nrg1: (TS19, RNA in situ) PMID:17960183; (TS18, RNA in situ) PMID:17960183; 1 more
- Nrg2: (TS18, RNA in situ) PMID:17960183; (TS19, RNA in situ) PMID:17960183; 1 more
- Nrg3: (TS19, immunohistochemistry) PMID:17960183; (TS18, RNA in situ) PMID:17960183; 1 more
- Nrg4: (TS19, RNA in situ) PMID:17960183; (TS19, immunohistochemistry) PMID:17960183
- Nrip1: (TS17, RNA in situ) PMID:12466854
- Nuak1 (NUAK family, SNF1-like kinase, 1): (TS15, RNA in situ) PMID:16715502; (TS15, knock-in reporter) PMID:16715502
- Olfm1: (TS13, RNA in situ) PMID:12385760
- P2rx3: (TS19, immunohistochemistry) PMID:12351197; (TS17, immunohistochemistry) PMID:12351197; 2 more
- Pax3: (TS13, immunohistochemistry) PMID:14499653
- Pax6: (TS13, RNA in situ) PMID:7789273; (TS17, immunohistochemistry) PMID:16024294; 3 more
- Paxbp1: (TS17, RNA in situ) PMID:12466854
- Pcnt (pericentrin (kendrin)): (TS17, RNA in situ) PMID:12466854
- Pcsk6: (TS13, RNA in situ) PMID:8698813
- Pde9a: (TS17, RNA in situ) PMID:12466854
- Pdgfa: (TS15, RNA in situ) PMID:11060232; (TS17, RNA in situ) PMID:1451656; 4 more
- Pdgfc: (TS15, RNA in situ) PMID:10960785
- Pdxk: (TS17, RNA in situ) PMID:12466854
- Perp: (TS19, immunohistochemistry) PMID:15797384; (TS17, RNA in situ) PMID:15797384; 1 more
- Pfkl: (TS17, RNA in situ) PMID:12466854
- Phlda2: (TS15, RNA in situ) PMID:12141432
- Pigp: (TS17, RNA in situ) PMID:12466854
- Pitx2: (TS15, knock-in reporter) PMID:17384148; (TS12, knock-in reporter) PMID:17166778
- Pknox1 (Pbx/knotted 1 homeobox): (TS17, RNA in situ) PMID:12466854
- Plat: (TS15, immunohistochemistry) PMID:15978259; (TS14, RNA in situ) PMID:20152175
- Pmel: (TS19, RNA in situ) PMID:14643677; (TS17, RNA in situ) PMID:14643677
- Pnn: (TS15, immunohistochemistry) PMID:16427813
- Podxl: (TS15, immunohistochemistry) PMID:15701716
- Pofut2: (TS17, RNA in situ) PMID:12466854
- Pou5f1: (TS14, immunohistochemistry) PMID:18213575; (TS12, immunohistochemistry) PMID:18213575
- Ppp1r1a: (TS17, immunohistochemistry) PMID:10960791; (TS15, immunohistochemistry) PMID:10960791; 1 more
- Prkag2: (TS17, immunohistochemistry) PMID:22683324
- Prkca: (TS15, immunohistochemistry) PMID:8922669
- Prmt2: (TS17, RNA in situ) PMID:12466854
- Prox1: (TS15, immunohistochemistry) PMID:11850194
- Prrx1: (TS17, RNA in situ) PMID:7577675; (TS15, RNA in situ) PMID:7577675
- Prss8: (TS14, RNA in situ) PMID:20152175
- Psmd4: (TS15, RNA in situ) PMID:12466855
- Psmg1: (TS17, RNA in situ) PMID:12466854
- Pth1r (parathyroid hormone 1 receptor): (TS19, RNA in situ) PMID:7524627
- Pthlh (parathyroid hormone-like peptide): (TS19, RNA in situ) PMID:10409496; (TS19, knock-in reporter) PMID:16355280
- Pttg1ip: (TS17, RNA in situ) PMID:12466854
- Pwp2: (TS17, RNA in situ) PMID:12466854
- Rala: (TS19, RNA in situ) PMID:11025226
- Ralb (Ras like proto-oncogene B): (TS19, RNA in situ) PMID:11025226
- Rarb: (TS16, immunohistochemistry) PMID:22387209
- Rbm11 (RNA binding motif protein 11): (TS17, RNA in situ) PMID:12466854
- Rcan1 (regulator of calcineurin 1): (TS17, RNA in situ) PMID:12466854
- Ret: (TS13, RNA in situ) PMID:8306871; (TS14, RNA in situ) PMID:8306871
- Rhob: (TS15, RNA in situ) PMID:10906464
- Ripk4: (TS17, RNA in situ) PMID:12466854
- Ripply3: (TS17, RNA in situ) PMID:12466854
- Rpl10: (TS13, immunohistochemistry) PMID:10234813; (TS18, immunohistochemistry) PMID:10234813
- Rps5 (ribosomal protein S5): (TS17, RNA in situ) PMID:12466854
- Rrp1: (TS17, RNA in situ) PMID:12466854
- Rrp1b: (TS17, RNA in situ) PMID:12466854
- Runx1: (TS17, RNA in situ) PMID:12466854
- Rwdd2b: (TS17, RNA in situ) PMID:12466854
- Samsn1: (TS17, RNA in situ) PMID:12466854
- Scaf4: (TS17, RNA in situ) PMID:12466854
- Scube1: (TS15, RNA in situ) PMID:11087664; (TS17, RNA in situ) PMID:11087664; 1 more
- Sdc1: (TS19, immunohistochemistry) PMID:2015796; (TS17, immunohistochemistry) PMID:2015796; 2 more
- Sema3a: (TS16, RNA in situ) PMID:8817451
- Sema6a: (TS19, RNA in situ) PMID:9204478
- Septin3: (TS17, RNA in situ) PMID:10446280
- Serpinf1: (TS17, immunohistochemistry) PMID:31028961
- Setd4: (TS17, RNA in situ) PMID:12466854
- Sfn: (TS12, RNA in situ) PMID:14613977; (TS15, RNA in situ) PMID:14613977
- Shc4: (TS19, immunohistochemistry) PMID:21117147; (TS17, immunohistochemistry) PMID:21117147
- Shisa2: (TS15, RNA in situ) PMID:17481602; (TS15, RNA in situ) PMID:16773659; 1 more
- Sik1: (TS17, RNA in situ) PMID:12466854
- Six1: (TS13, RNA in situ) PMID:14695375
- Six3: (TS12, RNA in situ) PMID:22186731; (TS17, immunohistochemistry) PMID:16024294
- Six6: (TS13, RNA in situ) PMID:10381579
- Slc19a1: (TS17, RNA in situ) PMID:12466854
- Slc2a1: (TS12, RNA in situ) PMID:1289053
- Slc2a3: (TS13, RNA in situ) PMID:14613977; (TS13, RNA in situ) PMID:1289053; 5 more
- Slc45a2: (TS17, RNA in situ) PMID:12128226; (TS19, RNA in situ) PMID:12128226
- Slc5a3: (TS17, RNA in situ) PMID:12466854
- Slitrk6: (TS15, RNA in situ) PMID:14643680; (TS17, RNA in situ) PMID:14643680
- Slx9: (TS17, RNA in situ) PMID:12466854
- Smad2: (TS13, immunohistochemistry) PMID:12799085; (TS17, immunohistochemistry) PMID:12799085; 1 more
- Smim11: (TS17, RNA in situ) PMID:12466854
- Snai2: (TS16, immunohistochemistry) PMID:20147965; (TS18, immunohistochemistry) PMID:20147965
- Sod1: (TS17, RNA in situ) PMID:12466854
- Son: (TS17, RNA in situ) PMID:12466854
- Sostdc1: (TS18, RNA in situ) PMID:14623234; (TS14, RNA in situ) PMID:22008794; 1 more
- Sox10: (TS17, knock-in reporter) PMID:11731238
- Sox11: (TS13, RNA in situ) PMID:9337129
- Sox2: (TS11, RNA in situ) PMID:22186731; (TS12, RNA in situ) PMID:10446282; 3 more
- Sox3: (TS13, RNA in situ) PMID:10446282; (TS12, RNA in situ) PMID:10446282; 1 more
- Sox9: (TS15, RNA in situ) PMID:7704017; (TS13, RNA in situ) PMID:9119111
- Spry4: (TS18, knock-in reporter) PMID:29964027
- St14: (TS14, immunohistochemistry) PMID:20152175; (TS14, RNA in situ) PMID:20152175
- Sumo3: (TS17, RNA in situ) PMID:12466854
- Sycp3 (synaptonemal complex protein 3): (TS17, immunohistochemistry) PMID:26834021
- Tbx1: (TS14, knock-in reporter) PMID:16284121; (TS12, knock-in reporter) PMID:16284121; 1 more
- Tbx4: (TS15, RNA in situ) PMID:21932311
- Tead1: (TS17, immunohistochemistry) PMID:19004856
- Tes: (TS15, knock-in reporter) PMID:17937400
- Tfap2a: (TS12, RNA in situ) PMID:16894609; (TS12, RNA in situ) PMID:9006062; 8 more
- Tfap2c: (TS19, RNA in situ) PMID:8808408; (TS13, RNA in situ) PMID:8808408
- Tfdp1: (TS19, RNA in situ) PMID:9149906
- Tff1: (TS17, RNA in situ) PMID:12466854
- Tff2: (TS17, RNA in situ) PMID:12466854
- Tgfb1: (TS18, immunohistochemistry) PMID:3320058
- Tgfbr1: (TS17, immunohistochemistry) PMID:9879710; (TS19, immunohistochemistry) PMID:9879710
- Tgfbr2: (TS19, immunohistochemistry) PMID:9879710; (TS17, immunohistochemistry) PMID:9879710
- Tgm3: (TS19, RNA in situ) PMID:15740639
- Tle3: (TS16, RNA in situ) PMID:8989517
- Tle5: (TS13, RNA in situ) PMID:8369224
- Tmem132c: (TS17, RNA in situ) PMID:35690356
- Tmem50b: (TS17, RNA in situ) PMID:12466854
- Tmprss2: (TS14, RNA in situ) PMID:20152175
- Tmprss3: (TS17, RNA in situ) PMID:12466854
- Tpte: (TS17, RNA in situ) PMID:12466854
- Trappc10: (TS17, RNA in situ) PMID:12466854
- Trim71 (tripartite motif-containing 71): (TS17, immunohistochemistry) PMID:20824311
- Trp63: (TS17, immunohistochemistry) PMID:26690418; (TS19, immunohistochemistry) PMID:18353300; 1 more
- Trpm2: (TS17, RNA in situ) PMID:12466854
- Tspear: (TS17, RNA in situ) PMID:12466854
- Tspyl2: (TS19, immunohistochemistry) PMID:12619135
- Ttc3: (TS17, RNA in situ) PMID:12466854
- Twist2 (twist basic helix-loop-helix transcription factor 2): (TS18, RNA in situ) PMID:10769239; (TS19, RNA in situ) PMID:11044626
- Twsg1: (TS14, RNA in situ) PMID:11420619
- U2af1: (TS17, RNA in situ) PMID:12466854
- Ube2g2: (TS17, RNA in situ) PMID:12466854
- Umodl1: (TS17, RNA in situ) PMID:12466854
- Umps: (TS17, RNA in situ) PMID:22692683
- Urb1: (TS17, RNA in situ) PMID:12466854
- Usp16: (TS17, RNA in situ) PMID:12466854
- Usp25: (TS17, RNA in situ) PMID:12466854
- Vangl2: (TS17, immunohistochemistry) PMID:16962386
- Vps26c: (TS17, RNA in situ) PMID:12466854
- Wbp11: (TS15, immunohistochemistry) PMID:33276377
- Wdr4: (TS17, RNA in situ) PMID:12466854
- Wnt10a: (TS19, RNA in situ) PMID:18364260
- Wnt10b: (TS19, RNA in situ) PMID:18364260; (TS19, RNA in situ) PMID:12668638
- Wnt3: (TS17, RNA in situ) PMID:41253813; (TS17, RNA in situ) PMID:24852367; 6 more
- Wnt4: (TS19, RNA in situ) PMID:18364260
- Wnt5a: (TS15, RNA in situ) PMID:2279700; (TS15, RNA in situ) PMID:15053977; 1 more
- Wnt5b (WNT family member 5B): (TS15, RNA in situ) PMID:15053977; (TS19, RNA in situ) PMID:18364260; 1 more
- Wnt6: (TS15, RNA in situ) PMID:41253813; (TS13, RNA in situ) PMID:14651926; 3 more
- Wnt7a: (TS14, RNA in situ) PMID:7885472; (TS19, RNA in situ) PMID:18364260; 2 more
- Wnt7b: (TS19, RNA in situ) PMID:18364260; (TS17, RNA in situ) PMID:15053977; 1 more
- Wnt8a: (TS17, RNA in situ) PMID:15053977; (TS15, RNA in situ) PMID:15053977
- Wnt8b: (TS15, RNA in situ) PMID:15053977; (TS17, RNA in situ) PMID:15053977
- Wnt9b: (TS19, RNA in situ) PMID:18364260
- Yap1 (yes-associated protein 1): (TS15, immunohistochemistry) PMID:37068590
- Ybey (ybeY metallopeptidase): (TS17, RNA in situ) PMID:12466854
- Ywhae: (TS13, RNA in situ) PMID:7750640; (TS15, RNA in situ) PMID:7750640
- Zbtb21: (TS17, RNA in situ) PMID:12466854
- Zeb1: (TS19, knock-in reporter) PMID:16598713
- Zfp704: (TS19, knock-in reporter) PMID:17693064
- Zmiz1: (TS15, RNA in situ) PMID:18053775

Structure: surface ectoderm
Identifier: EMAPA:16096
Parent terms: is a non-neural ectoderm
Child terms with annotated genes: eye surface ectoderm (29); mammary line (4); limb ectoderm (281); tail surface ectoderm (14); mammary placode (16); nasal process ectoderm (48); head surface ectoderm (255); trunk surface ectoderm (9); periderm (34)
